Leber hereditary optic neuropathy
Homo sapiens, Alliance of Genome Resources disease annotations

A maternally linked genetic disorder that presents in mid-life as acute or subacute central vision loss leading to central scotoma and blindness. The disease has been associated with missense mutations in the mtDNA, in genes for Complex I, III, and IV polypeptides, that can act autonomously or in association with each other to cause the disease. (from Online Mendelian Inheritance in Man, http://www.ncbi.nlm.nih.gov/Omim/, MIM#535000 (April 17, 2001))

Identifier: DOID:705
Synonyms: hereditary optic neuroretinopathy; Leber's Hereditary Optic Atrophy; Leber's Hereditary Optic Neuropathy; Leber's optic atrophy; Leber's optic neuropathy; Leber hereditary optic atrophy
Parent terms: is a mitochondrial metabolism disease; is a Hereditary Optic Atrophies
Child terms with annotated genes: Leber plus disease (3)
Evidence codes: IAGP association of genotype and phenotype; IDA direct assay; IEA electronic annotation; IEP expression pattern; IMP mutant phenotype

Associated genes (16):
- APOA4 (apolipoprotein A4): marker, IEP PMID:18061280
- EPHX1 (epoxide hydrolase 1): implicated, IAGP PMID:15838728
- MT-ATP6 (mitochondrially encoded ATP synthase 6): implicated via orthology, IEA based on ATP6 (Sce) | implicated, IAGP PMID:19026397; IAGP PMID:20454697
- MT-ND1 (mitochondrially encoded NADH dehydrogenase 1): implicated, IAGP PMID:20454697; IAGP PMID:12112111; IAGP PMID:2018041; 3 more
- MT-ND2 (mitochondrially encoded NADH dehydrogenase 2): implicated, IAGP PMID:20454697
- MT-ND3 (mitochondrially encoded NADH dehydrogenase 3): implicated, IAGP PMID:19458970
- MT-ND4 (mitochondrially encoded NADH dehydrogenase 4): implicated, IAGP PMID:20454697; IAGP PMID:12436196; IAGP PMID:16364244; 3 more
- MT-ND4L (mitochondrially encoded NADH 4L dehydrogenase): implicated, IAGP PMID:19394449; IAGP PMID:11935318
- MT-ND5 (mitochondrially encoded NADH dehydrogenase 5): implicated, IAGP PMID:1732158; IAGP PMID:19022198; IAGP PMID:16240359; 2 more
- MT-ND6 (mitochondrially encoded NADH dehydrogenase 6): implicated via orthology, IEA based on mt-Nd6 (Mmu) | implicated, IAGP PMID:19732751; IAGP PMID:23665487; IAGP PMID:24398099
- PARL (presenilin associated rhomboid like): implicated, IAGP PMID:20407791
- PRICKLE3 (prickle planar cell polarity protein 3): implicated, IAGP
- RDH12 (retinol dehydrogenase 12): implicated, IAGP PMID:15322982
- RPGRIP1 (RPGR interacting protein 1): implicated, IAGP PMID:11283794
- SOD2 (superoxide dismutase 2): implicated, IDA PMID:15293270
- TP53 (tumor protein p53): implicated, IAGP PMID:15838728

Shown not to apply (1):
- PARL : not implicated, IAGP PMID:20711738

Further genes annotated to more specific terms (1):
- MECR (mitochondrial trans-2-enoyl-CoA reductase)
